# L-cysteine biosynthetic process

Organism: Saccharomyces cerevisiae S288C
Source: Gene Ontology annotations
Aspect: biological process
Evidence codes: IBA biological aspect of ancestor; IEA electronic annotation; IMP mutant phenotype; RCA reviewed computational analysis; TAS traceable author statement

The chemical reactions and pathways resulting in the formation of L-cysteine, 2-amino-3-mercaptopropanoic acid.

Genes annotated directly (5):
- MCY1 (putative cysteine synthase): involved in, IEA
- HSU1 (cystathionine gamma-synthase): involved in, IEA
- CYS3 (cystathionine gamma-lyase CYS3): involved in, IMP PMID:10509018; IMP PMID:8366024; IBA; IEA; 1 more
- MET17 (bifunctional cysteine synthase/O-acetylhomoserine aminocarboxypropyltransferase MET17): involved in, TAS PMID:15042590
- CYS4 (cystathionine beta-synthase CYS4): involved in, IMP PMID:10509018; IMP PMID:8366024; IEA; IBA; 1 more

Identifier: GO:0019344
Synonyms: cysteine anabolism; cysteine biosynthesis; cysteine formation; cysteine synthesis
Parent terms: is a sulfur amino acid biosynthetic process; is a serine family amino acid biosynthetic process; is a proteinogenic amino acid biosynthetic process
